Organism: Xenopus tropicalis
Source: Alliance of Genome Resources disease annotations
Evidence codes: IEA electronic annotation

Associated genes (1):
- hras (HRas proto-oncogene, GTPase): implicated via orthology, IEA based on HRAS (Hsa)

Further genes annotated to more specific terms (1):
ctnnb1

Disease: hair follicle neoplasm
An uncontrolled autonomous cell-proliferation originating in a hair follicle. (HPO)
Identifier: DOID:5375
Synonyms: hair matrix neoplasm; hair matrix tumour
Parent terms: is a skin benign neoplasm
Child terms with annotated genes: pilomatrixoma (1)
